Organism: Homo sapiens
Source: Harmonizome dataset HPO Gene-Disease Associations
Set type: phenotype
Association: gene-phenotype associations by mapping disease genes to disease phenotypes
Measurement: association by data aggregation

Genes (9):
- ALS2 (alsin Rho guanine nucleotide exchange factor ALS2)
- SLC39A13 (solute carrier family 39 member 13)
- TRPV4 (transient receptor potential cation channel subfamily V member 4)
- DCTN1 (dynactin subunit 1)
- PLOD3 (procollagen-lysine,2-oxoglutarate 5-dioxygenase 3)
- SLC52A3 (solute carrier family 52 member 3)
- BSCL2 (BSCL2 lipid droplet biogenesis associated, seipin)
- GARS1 (glycyl-tRNA synthetase 1)
- SPG11 (SPG11 vesicle trafficking associated, spatacsin)

Gene set: hand muscle atrophy
Muscular atrophy involving the muscles of the hand. (Human Phenotype Ontology, HP_0009130)
Link: http://compbio.charite.de/hpoweb/showterm?id=HP:0009130
